# congenital disorder of glycosylation type IIm

Organism: Rattus norvegicus
Source: Rat Genome Database disease ontology annotations
Evidence codes: ISO sequence orthology

A congenital disorder of glycosylation type II that is characterized by infantile onset seizures, hypsarrhythmia, hypotonia, and severe intellectual disability with lack of speech and that has material basis in X-linked dominant inheritance of hemizygous or heterozygous mutation in the SLC35A2 gene on chromosome Xp11.23.

Genes annotated directly (2):
- Slc35a2 (solute carrier family 35 member A2): ISO from OMIM; ISO from ClinVar PMID:23561849
- Ssx1 (SSX family member 1): ISO from ClinVar PMID:28492532

Identifier: DOID:0070265
Synonyms: CDG2M; CDG IIm; CDGIIm; CDG syndrome type IIm; congenital disorder of glycosylation type 2M; DEE22
Parent terms: is a congenital disorder of glycosylation type II; is a early infantile epileptic encephalopathy; is a X-linked dominant disease; is a developmental and epileptic encephalopathy
